# PMC6631793 F1

Organism: Homo sapiens
Source: Enrichr library PFOCR Pathways 2023
Set type: genes read from a pathway figure of a published paper
Resource: https://pfocr.wikipathways.org/

Genes (10):
- CXCR2 (C-X-C motif chemokine receptor 2)
- CXCR1 (C-X-C motif chemokine receptor 1)
- MALT1 (MALT1 paracaspase)
- BCL10 (BCL10 immune signaling adaptor)
- BTK (Bruton tyrosine kinase)
- CARD9 (caspase recruitment domain family member 9)
- SYK (spleen associated tyrosine kinase)
- IFNG (interferon gamma)
- CS (citrate synthase)
- MAF (MAF bZIP transcription factor)

Study: PMC6631793
